GO term: regulation of collateral sprouting
Species: Rattus norvegicus
Database: Gene Ontology annotations
Description: Any process that modulates the frequency, rate or extent of collateral sprouting.
Identifier: GO:0048670
Parent terms: is a regulation of developmental growth; is a regulation of axonogenesis; is a regulation of extent of cell growth
Regulates: regulates collateral sprouting
Child terms with annotated genes: negative regulation of collateral sprouting (11); positive regulation of collateral sprouting (14); regulation of collateral sprouting of intact axon in response to injury (2); regulation of collateral sprouting of injured axon (2); regulation of collateral sprouting in absence of injury (3)
Aspect: biological process
Evidence codes: ISO sequence orthology

Genes annotated directly (2):
- Bdnf (brain-derived neurotrophic factor): acts upstream of or within, ISO
- Fstl4 (follistatin-like 4): acts upstream of or within, ISO

Further genes annotated to more specific terms (23):
Bcl11a Crabp2 Dcx Efna5 Epha7 Fgf13 Ifrd1 Ist1 Lpar3 Lrp1 Ngf Omg Ptprs Rgma Rnd2 Rtn4 Sema4d Spart Spp1 Ulk1 Ulk2 Wnt3 Wnt3a
